Organism: Mus musculus
Source: Mouse Genome Informatics, Mammalian Phenotype annotations of single-gene genotypes

Genes whose perturbation gives this phenotype (1):
- Ntrk2 (neurotrophic tyrosine kinase, receptor, type 2): Ntrk2<tm1Kln>/Ntrk2<tm1Kln> PMID:9728915

Phenotype: absent hair-down neurons
absence of the subcutaneous mechanosensitive D-hair (down-hair) neurons, which innervate hair follicles, and are characterized by a large-amplitude Cav3.2 T-current involved in the amplification of slow-moving and/or light touch stimuli
Identifier: MP:0000980
Parent terms: is a abnormal hair-down neuron morphology
